Structure: cranial ganglion (part 2 of 2)
Species: Danio rerio
Database: Alliance of Genome Resources curated wild-type expression
Description: Ganglion which is located in the head.
Identifier: ZFA:0000013
Synonyms: cranial ganglia
Parent terms: is a ganglion
Child terms with annotated genes: lateral line ganglion (184); trigeminal ganglion (213); statoacoustic (VIII) ganglion (71); epibranchial ganglion (60)
Aspect: zebrafish anatomy

Genes expressed here, continued:
- wdr1: (Segmentation:26+ somites, RNA in situ); (Pharyngula:Prim-5, RNA in situ); 1 more
- tbx2b: (Segmentation:14-19 somites, RNA in situ); (Segmentation:20-25 somites, RNA in situ) PMID:10331981
- insm1b: (Segmentation:10-13 somites, RNA in situ) PMID:16487754; (Hatching:Long-pec, RNA in situ) PMID:16487754; 1 more
- npm1a: (Pharyngula:Prim-5, RNA in situ); (Segmentation:20-25 somites, RNA in situ); 1 more
- nhsl1a: (Pharyngula:Prim-15, RNA in situ); (Segmentation:20-25 somites, RNA in situ); 6 more
- klhdc3l: (Pharyngula:Prim-15, RNA in situ); (Segmentation:20-25 somites, RNA in situ); 3 more
- ldhba: (Hatching:Long-pec, RNA in situ); (Pharyngula:High-pec, RNA in situ)
- rnd3a: (Segmentation:14-19 somites, RNA in situ); (Pharyngula:Prim-5, RNA in situ); 2 more
- gnao1a: (Segmentation:20-25 somites, RNA in situ); (Pharyngula:Prim-15, RNA in situ); 6 more
- lmo4la: (Segmentation:20-25 somites, RNA in situ) PMID:14516683
- dhcr24: (Pharyngula:Prim-15, RNA in situ); (Hatching:Long-pec, RNA in situ); 2 more
- pou2f2b: (Hatching:Long-pec, RNA in situ); (Pharyngula:High-pec, RNA in situ)
- eno2: (Pharyngula:Prim-5, RNA in situ); (Pharyngula:Prim-25, RNA in situ); 5 more
- sncgb (synuclein, gamma b (breast cancer-specific protein 1)): (Larval:Day 5, RNA in situ); (Pharyngula:Prim-5, RNA in situ); 7 more
- vsnl1b (visinin-like 1b): (Pharyngula:High-pec, RNA in situ); (Segmentation:20-25 somites, RNA in situ); 6 more
- appb: (Larval:Day 5, RNA in situ); (Hatching:Long-pec, RNA in situ); 1 more
- cnp: (Pharyngula:High-pec, RNA in situ); (Segmentation:20-25 somites, RNA in situ); 6 more
- vamp1a: (Larval:Day 5, RNA in situ); (Hatching:Long-pec, RNA in situ); 1 more
- stap2a: (Pharyngula:Prim-5, RNA in situ); (Segmentation:20-25 somites, RNA in situ); 4 more
- onecut1 (one cut homeobox 1): (Segmentation:26+ somites, RNA in situ); (Pharyngula:Prim-5, RNA in situ); 3 more
- nr2f1b: (Segmentation:20-25 somites, RNA in situ); (Pharyngula:Prim-5, RNA in situ); 1 more
- drd4b: (Pharyngula:Prim-25, RNA in situ) PMID:16764679
- runx3: (Segmentation:10-13 somites, RNA in situ) PMID:28708822; (Segmentation:5-9 somites, RNA in situ) PMID:28708822; 1 more
- gdap1: (Segmentation:20-25 somites, RNA in situ); (Pharyngula:High-pec, RNA in situ); 5 more
- tmem59l: (Hatching:Long-pec, RNA in situ); (Pharyngula:Prim-5, RNA in situ); 3 more
- st8sia1: (Segmentation:14-19 somites, RNA in situ) PMID:18642128; (Segmentation:5-9 somites, RNA in situ) PMID:18642128; 7 more
- fbrsl1: (Segmentation:10-13 somites, RNA in situ) PMID:28626003; (Segmentation:5-9 somites, RNA in situ) PMID:28626003
- atp1a3al: (Segmentation:20-25 somites, RNA in situ); (Pharyngula:Prim-5, RNA in situ); 4 more
- p2rx3a: (Hatching:Pec-fin, RNA in situ) PMID:17868657; (Pharyngula:Prim-15, RNA in situ) PMID:17868657
- stmn2a: (Segmentation:20-25 somites, RNA in situ); (Pharyngula:Prim-25, RNA in situ); 10 more
- arl4cb: (Hatching:Long-pec, RNA in situ); (Pharyngula:High-pec, RNA in situ)
- aplp1: (Pharyngula:Prim-15, RNA in situ); (Pharyngula:Prim-25, RNA in situ); 5 more
- calm1a: (Segmentation:26+ somites, RNA in situ); (Pharyngula:Prim-15, RNA in situ); 3 more
- egr1 (early growth response 1): (Pharyngula:Prim-5, RNA in situ)
- kif5aa: (Pharyngula:High-pec, RNA in situ); (Larval:Day 5, RNA in situ); 6 more
- nr6a1b: (Pharyngula:Prim-25, RNA in situ); (Pharyngula:Prim-15, RNA in situ); 8 more
- mboat1: (Segmentation:20-25 somites, RNA in situ); (Pharyngula:Prim-5, RNA in situ)
- zgc:65894: (Pharyngula:High-pec, RNA in situ); (Pharyngula:Prim-5, RNA in situ); 5 more
- prdm12b: (Segmentation:1-4 somites, RNA in situ); (Pharyngula:Prim-15, RNA in situ); 11 more
- ttc39c (tetratricopeptide repeat domain 39C): (Pharyngula:Prim-15, RNA in situ); (Pharyngula:Prim-25, RNA in situ); 5 more
- rwdd3: (Hatching:Long-pec, RNA in situ); (Pharyngula:High-pec, RNA in situ); 1 more
- fgfr4: (Pharyngula:Prim-25, RNA in situ) PMID:23850987
- lipg: (Pharyngula:Prim-25, RNA in situ); (Pharyngula:Prim-5, RNA in situ); 3 more
- m17 (IL-6 subfamily cytokine M17): (Hatching:Long-pec, RNA in situ) PMID:18201692
- neurog1: (Segmentation:10-13 somites, RNA in situ); (Pharyngula:Prim-25, RNA in situ); 13 more
- lrfn5b (leucine rich repeat and fibronectin type III domain containing 5b): (Pharyngula:Prim-5, RNA in situ); (Segmentation:20-25 somites, RNA in situ); 5 more
- p2rx3b: (Hatching:Pec-fin, RNA in situ) PMID:17868657; (Pharyngula:Prim-15, RNA in situ) PMID:17868657
- gsna: (Pharyngula:Prim-5, RNA in situ); (Pharyngula:Prim-25, RNA in situ); 5 more
- phyhiplb: (Pharyngula:Prim-15, RNA in situ); (Hatching:Long-pec, RNA in situ); 5 more
- dlc: (Segmentation:5-9 somites, RNA in situ) PMID:30933982; (Segmentation:14-19 somites, RNA in situ)
- prnpb: (Larval:Protruding-mouth, RNA in situ) PMID:15654888; (Hatching:Long-pec, RNA in situ) PMID:15654888; 1 more
- znf536: (Pharyngula:Prim-15, RNA in situ); (Hatching:Long-pec, RNA in situ); 3 more
- casz1: (Segmentation:20-25 somites, RNA in situ); (Pharyngula:Prim-25, RNA in situ); 4 more
- stam: (Segmentation:14-19 somites, RNA in situ)
- uqcrq (ubiquinol-cytochrome c reductase, complex III subunit VII): (Pharyngula:Prim-15, RNA in situ); (Pharyngula:High-pec, RNA in situ); 5 more
- lrfn2a: (Pharyngula:Prim-15, RNA in situ); (Pharyngula:Prim-25, RNA in situ)
- nlgn4xb: (Pharyngula:Prim-5, RNA in situ) PMID:20063411
- chodl: (Larval:Day 5, RNA in situ); (Segmentation:26+ somites, RNA in situ); 9 more
- sncga: (Pharyngula:Prim-15, RNA in situ); (Segmentation:26+ somites, RNA in situ); 5 more
- lmx1a: (Larval:Protruding-mouth, RNA in situ) PMID:23942840
- pdgfra: (Segmentation:20-25 somites, RNA in situ) PMID:28167492
- abca5: (Pharyngula:Prim-5, RNA in situ); (Segmentation:14-19 somites, RNA in situ); 6 more
- sh3gl2a: (Pharyngula:High-pec, RNA in situ); (Segmentation:26+ somites, RNA in situ); 5 more
- tpbg1b: (Segmentation:26+ somites, RNA in situ); (Pharyngula:Prim-15, RNA in situ); 4 more
- neff1: (Pharyngula:Prim-25, RNA in situ); (Pharyngula:High-pec, RNA in situ); 2 more
- robo1: (Segmentation:20-25 somites, RNA in situ); (Segmentation:26+ somites, RNA in situ); 3 more
- tbc1d9: (Pharyngula:Prim-15, RNA in situ); (Pharyngula:Prim-5, RNA in situ); 5 more
- si:ch211-180f4.1: (Segmentation:20-25 somites, RNA in situ); (Segmentation:26+ somites, RNA in situ); 3 more
- pak1: (Pharyngula:Prim-15, RNA in situ); (Segmentation:20-25 somites, RNA in situ); 5 more
- lifrb: (Hatching:Long-pec, RNA in situ) PMID:18201692
- kitb: (Pharyngula:Prim-15, RNA in situ); (Pharyngula:Prim-25, RNA in situ); 3 more
- zeb1b: (Pharyngula:Prim-5, RNA in situ); (Segmentation:14-19 somites, RNA in situ); 6 more
- cd99l2: (Pharyngula:Prim-25, RNA in situ); (Segmentation:26+ somites, RNA in situ); 3 more
- elmo1: (Segmentation:14-19 somites, RNA in situ); (Segmentation:20-25 somites, RNA in situ)
- hccsb: (Pharyngula:Prim-25, RNA in situ); (Pharyngula:High-pec, RNA in situ); 5 more
- prox2: (Hatching:Long-pec, RNA in situ) PMID:19035352
- tubb4ba (tubulin, beta 4B class IVba): (Segmentation:26+ somites, RNA in situ); (Hatching:Long-pec, RNA in situ); 5 more
- cacna1aa: (Segmentation:20-25 somites, RNA in situ); (Pharyngula:Prim-15, RNA in situ); 6 more
- pax6b: (Pharyngula:Prim-5, RNA in situ); (Segmentation:20-25 somites, RNA in situ); 1 more
- plpp7a: (Segmentation:14-19 somites, RNA in situ)
- syt13: (Pharyngula:Prim-25, RNA in situ); (Hatching:Long-pec, RNA in situ); 2 more
- st8sia2: (Hatching:Long-pec, RNA in situ); (Pharyngula:High-pec, RNA in situ)
- cadm3: (Pharyngula:Prim-25, RNA in situ); (Pharyngula:Prim-5, RNA in situ); 3 more
- stmn2b: (Pharyngula:Prim-25, RNA in situ); (Segmentation:26+ somites, RNA in situ); 12 more
- socs4: (Segmentation:14-19 somites, RNA in situ) PMID:35204004
- bokb: (Pharyngula:High-pec, RNA in situ); (Hatching:Long-pec, RNA in situ)
- ndel1a: (Hatching:Long-pec, RNA in situ); (Pharyngula:Prim-15, RNA in situ); 5 more
- nlgn1: (Pharyngula:Prim-5, RNA in situ) PMID:20063411
- si:dkeyp-72g9.4 (si:dkeyp-72g9.4): (Segmentation:20-25 somites, RNA in situ); (Segmentation:26+ somites, RNA in situ); 3 more
- stmn1b: (Pharyngula:Prim-5, RNA in situ); (Hatching:Long-pec, RNA in situ); 5 more
- pabpc1b: (Pharyngula:Prim-5, RNA in situ); (Segmentation:20-25 somites, RNA in situ); 1 more
- linc-cldn7a: (Pharyngula:Prim-5, RNA in situ) PMID:22196729
- eno1a: (Segmentation:26+ somites, RNA in situ); (Pharyngula:High-pec, RNA in situ); 5 more
- bcl2a: (Pharyngula:Prim-15, RNA in situ) PMID:22537491
- lmo3: (Pharyngula:High-pec, RNA in situ); (Hatching:Long-pec, RNA in situ); 3 more
- gadd45ga: (Segmentation:14-19 somites, RNA in situ)
- sh2d3cb: (Pharyngula:High-pec, RNA in situ); (Hatching:Long-pec, RNA in situ); 5 more
- slc3a2b: (Segmentation:26+ somites, RNA in situ); (Segmentation:20-25 somites, RNA in situ); 1 more
- ccng2: (Segmentation:14-19 somites, RNA in situ)
- snap25b: (Hatching:Long-pec, RNA in situ); (Pharyngula:Prim-25, RNA in situ); 6 more
- gipc2: (Pharyngula:Prim-15, RNA in situ); (Pharyngula:Prim-5, RNA in situ); 5 more
- drgx: (Larval:Day 5, RNA in situ) PMID:17045851; (Larval:Day 4, RNA in situ) PMID:17045851; 3 more
- ngfrb: (Pharyngula:Prim-5, RNA in situ) PMID:33391871; (Pharyngula:Prim-5, RNA in situ) PMID:24466042; 4 more
- gabbr1a: (Adult, immunohistochemistry) PMID:18633686
- elavl4: (Segmentation:26+ somites, RNA in situ); (Segmentation:20-25 somites, RNA in situ); 5 more
- gng3: (Segmentation:26+ somites, RNA in situ); (Pharyngula:Prim-25, RNA in situ); 5 more
- ndnf: (Hatching:Long-pec, RNA in situ) PMID:23559552; (Pharyngula:Prim-5, RNA in situ) PMID:23559552
- evlb (Enah/Vasp-like b): (Pharyngula:Prim-15, RNA in situ); (Hatching:Long-pec, RNA in situ); 5 more
- runx1: (Hatching:Long-pec, RNA in situ) PMID:17013873; (Pharyngula:High-pec, RNA in situ) PMID:17013873; 2 more
- foxd3: (Segmentation:14-19 somites, RNA in situ) PMID:16386728; (Segmentation:14-19 somites, RNA in situ) PMID:9683740; 5 more
- mmp25b: (Segmentation:10-13 somites, RNA in situ) PMID:25074687; (Segmentation:14-19 somites, RNA in situ) PMID:25074687
- gpia: (Larval:Day 5, RNA in situ); (Pharyngula:High-pec, RNA in situ); 1 more
- dusp8a: (Pharyngula:Prim-15, RNA in situ); (Pharyngula:Prim-25, RNA in situ); 3 more
- inka1b: (Pharyngula:Prim-15, RNA in situ) PMID:35811016; (Pharyngula:Prim-5, RNA in situ) PMID:35811016
- dusp7: (Pharyngula:High-pec, RNA in situ); (Segmentation:26+ somites, RNA in situ); 5 more
- dpysl5a: (Pharyngula:Prim-5, RNA in situ) PMID:15922676
- ednrab: (Pharyngula:Prim-15, RNA in situ) PMID:17166927
- tmem254: (Pharyngula:High-pec, RNA in situ); (Segmentation:20-25 somites, RNA in situ); 5 more
- rims2a: (Pharyngula:High-pec, RNA in situ); (Larval:Day 5, RNA in situ); 1 more
- gpm6ab: (Hatching:Long-pec, RNA in situ); (Pharyngula:High-pec, RNA in situ); 6 more
- rgs6 (regulator of G protein signaling 6): (Pharyngula:Prim-5, RNA in situ); (Segmentation:20-25 somites, RNA in situ); 5 more
- ptenb (phosphatase and tensin homolog B): (Segmentation:14-19 somites, RNA in situ) PMID:16193492; (Pharyngula:Prim-5, RNA in situ) PMID:16193492
- tmem229b: (Pharyngula:Prim-25, RNA in situ); (Segmentation:26+ somites, RNA in situ); 5 more
- ttyh2l: (Pharyngula:Prim-25, RNA in situ); (Pharyngula:High-pec, RNA in situ); 5 more
- ppp1r1c: (Pharyngula:Prim-25, RNA in situ); (Pharyngula:High-pec, RNA in situ); 5 more
- trpa1b: (Larval:Day 5, RNA in situ) PMID:18829968
- linc-gtf2f2b: (Pharyngula:Prim-5, RNA in situ) PMID:22196729
- insm1a: (Segmentation:14-19 somites, RNA in situ) PMID:16487754
- palm1a: (Hatching:Long-pec, RNA in situ); (Pharyngula:Prim-25, RNA in situ); 5 more
- dpysl4: (Pharyngula:Prim-5, RNA in situ) PMID:15922676
- kcnip3a: (Pharyngula:High-pec, RNA in situ); (Segmentation:20-25 somites, RNA in situ); 6 more
- adarb1a: (Pharyngula:Prim-15, RNA in situ) PMID:24818983; (Pharyngula:Prim-25, RNA in situ) PMID:24818983; 1 more
- tpi1b: (Pharyngula:High-pec, RNA in situ); (Hatching:Long-pec, RNA in situ)
- pcbp4: (Pharyngula:Prim-25, RNA in situ); (Hatching:Long-pec, RNA in situ); 1 more
- calr: (Segmentation:26+ somites, RNA in situ); (Segmentation:20-25 somites, RNA in situ); 1 more
- klf7b: (Pharyngula:Prim-25, RNA in situ); (Pharyngula:Prim-25, RNA in situ) PMID:26015096; 7 more
- rab2a: (Segmentation:26+ somites, RNA in situ); (Pharyngula:Prim-5, RNA in situ); 2 more
- traf4a: (Segmentation:1-4 somites, RNA in situ); (Segmentation:5-9 somites, RNA in situ); 1 more
- atp1b2a: (Pharyngula:Prim-15, RNA in situ); (Segmentation:26+ somites, RNA in situ); 8 more
- tbx20: (Hatching:Long-pec, RNA in situ) PMID:15659486
- itm2ca: (Pharyngula:High-pec, RNA in situ); (Hatching:Long-pec, RNA in situ); 5 more
- p2rx2: (Pharyngula:Prim-15, RNA in situ) PMID:17868657; (Hatching:Pec-fin, RNA in situ) PMID:17868657
- cnrip1a: (Segmentation:20-25 somites, RNA in situ); (Hatching:Long-pec, RNA in situ); 7 more
- cadps2: (Segmentation:20-25 somites, RNA in situ); (Segmentation:26+ somites, RNA in situ); 5 more
- shox2: (Pharyngula:Prim-25, RNA in situ); (Pharyngula:High-pec, RNA in situ); 5 more
- btbd6a: (Segmentation:20-25 somites, RNA in situ) PMID:20080956
- olfm1a: (Pharyngula:High-pec, RNA in situ); (Pharyngula:Prim-5, RNA in situ); 5 more
- sulf2a: (Hatching:Long-pec, RNA in situ); (Pharyngula:High-pec, RNA in situ); 2 more
- plxna4 (plexin A4): (Segmentation:26+ somites, RNA in situ); (Larval:Day 5, RNA in situ); 4 more
- rufy3: (Hatching:Long-pec, RNA in situ); (Pharyngula:Prim-15, RNA in situ); 5 more
- ywhag1: (Pharyngula:High-pec, RNA in situ); (Hatching:Long-pec, RNA in situ); 3 more
- hrasa: (Segmentation:26+ somites, RNA in situ); (Pharyngula:Prim-25, RNA in situ); 5 more
- cadm4: (Segmentation:26+ somites, RNA in situ); (Hatching:Long-pec, RNA in situ); 5 more
- fabp7a (fatty acid binding protein 7, brain, a): (Pharyngula:Prim-5, RNA in situ)
- diras1a: (Pharyngula:High-pec, RNA in situ); (Hatching:Long-pec, RNA in situ); 2 more
- dagla: (Hatching:Long-pec, RNA in situ) PMID:18378465
- otofa: (Pharyngula:Prim-5, RNA in situ); (Segmentation:20-25 somites, RNA in situ); 1 more
- desi1a: (Pharyngula:Prim-15, RNA in situ); (Pharyngula:High-pec, RNA in situ); 2 more
- p2rx8: (Hatching:Pec-fin, RNA in situ) PMID:17868657; (Pharyngula:Prim-15, RNA in situ) PMID:17868657
- ndfip1: (Pharyngula:High-pec, RNA in situ); (Hatching:Long-pec, RNA in situ)
- gpd2: (Segmentation:14-19 somites, RNA in situ)
- alcama: (Pharyngula:Prim-15, RNA in situ); (Pharyngula:Prim-25, RNA in situ); 4 more
- nmnat2: (Pharyngula:Prim-15, RNA in situ); (Pharyngula:Prim-5, RNA in situ); 5 more
- chga: (Pharyngula:High-pec, RNA in situ); (Pharyngula:High-pec, RNA in situ) PMID:18586978; 15 more
- phc2a: (Pharyngula:Prim-25, RNA in situ); (Pharyngula:Prim-15, RNA in situ)
- gpr22a: (Pharyngula:Prim-25, RNA in situ); (Segmentation:20-25 somites, RNA in situ); 3 more
- bnc1: (Hatching:Long-pec, RNA in situ) PMID:19956727
- atp6v1h (ATPase H+ transporting V1 subunit H): (Pharyngula:Prim-15, RNA in situ); (Hatching:Long-pec, RNA in situ); 2 more
- dennd6b: (Segmentation:26+ somites, RNA in situ); (Segmentation:20-25 somites, RNA in situ); 3 more
- atp6v0e2: (Pharyngula:Prim-25, RNA in situ); (Pharyngula:Prim-5, RNA in situ); 5 more
- fgf13b: (Pharyngula:Prim-15, RNA in situ); (Pharyngula:Prim-25, RNA in situ); 8 more
- vim (vimentin): (Segmentation:14-19 somites, RNA in situ); (Pharyngula:Prim-25, RNA in situ); 11 more
- stk25a: (Hatching:Long-pec, RNA in situ); (Segmentation:26+ somites, RNA in situ); 6 more
- ptbp2b: (Pharyngula:High-pec, RNA in situ); (Pharyngula:Prim-25, RNA in situ); 2 more
- rab3ip: (Hatching:Long-pec, RNA in situ); (Pharyngula:High-pec, RNA in situ)
- ptprn2l: (Hatching:Long-pec, RNA in situ); (Segmentation:20-25 somites, RNA in situ); 3 more
- lingo1a: (Larval:Day 5, RNA in situ); (Segmentation:14-19 somites, RNA in situ); 2 more
- smad9: (Segmentation:20-25 somites, RNA in situ); (Hatching:Long-pec, RNA in situ); 6 more
- dkk3a: (Hatching:Long-pec, RNA in situ) PMID:21889616
- atp1b3b: (Hatching:Long-pec, RNA in situ); (Pharyngula:Prim-5, RNA in situ); 8 more
- rdh8a: (Hatching:Long-pec, RNA in situ); (Pharyngula:High-pec, RNA in situ)
- calb2a: (Hatching:Long-pec, RNA in situ) PMID:19210963; (Hatching:Long-pec, RNA in situ) PMID:28396290; 1 more
- ntrk2a: (Pharyngula:Prim-5, RNA in situ) PMID:33391871; (Segmentation:14-19 somites, RNA in situ) PMID:33391871
- stmn4: (Pharyngula:Prim-15, RNA in situ); (Pharyngula:Prim-5, RNA in situ); 6 more
- tubb5: (Pharyngula:Prim-25, RNA in situ); (Pharyngula:Prim-15, RNA in situ); 6 more
- smad1: (Pharyngula:High-pec, RNA in situ); (Pharyngula:Prim-5, RNA in situ); 5 more
- sb:eu956: (Pharyngula:Prim-25, RNA in situ); (Pharyngula:Prim-5, RNA in situ); 3 more
- coxfa4b: (Hatching:Long-pec, RNA in situ); (Pharyngula:Prim-25, RNA in situ); 3 more
- gata2a: (Pharyngula:Prim-5, RNA in situ); (Segmentation:26+ somites, RNA in situ); 3 more
- sb:eu287: (Pharyngula:Prim-25, RNA in situ); (Pharyngula:Prim-15, RNA in situ)
- pou4f1: (Pharyngula:High-pec, RNA in situ) PMID:17507550; (Hatching:Pec-fin, RNA in situ) PMID:17507550; 2 more
- atp2b3a: (Pharyngula:Prim-15, RNA in situ); (Pharyngula:Prim-5, RNA in situ); 5 more
- serinc1: (Segmentation:20-25 somites, RNA in situ); (Segmentation:26+ somites, RNA in situ); 5 more
- msi2a: (Pharyngula:Prim-5, RNA in situ); (Segmentation:14-19 somites, RNA in situ); 6 more
- fez1: (Pharyngula:Prim-25, RNA in situ); (Pharyngula:High-pec, RNA in situ); 3 more
- pou4f4: (Pharyngula:Prim-5, RNA in situ) PMID:27941970
- nptna: (Hatching:Long-pec, RNA in situ); (Pharyngula:High-pec, RNA in situ); 6 more
- opcml: (Pharyngula:Prim-5, RNA in situ); (Pharyngula:Prim-25, RNA in situ); 3 more
- plscr3b: (Segmentation:14-19 somites, RNA in situ)
- uacab (uveal autoantigen with coiled-coil domains and ankyrin repeats b): (Segmentation:26+ somites, RNA in situ); (Pharyngula:Prim-25, RNA in situ); 3 more
- pcyt2: (Segmentation:20-25 somites, RNA in situ); (Pharyngula:Prim-15, RNA in situ); 5 more
- si:dkeyp-77h1.4: (Pharyngula:Prim-15, RNA in situ); (Hatching:Long-pec, RNA in situ); 5 more
- grm4: (Larval:Protruding-mouth, RNA in situ) PMID:23047810; (Larval:Day 5, RNA in situ) PMID:23047810
- ccdc85al: (Hatching:Long-pec, RNA in situ); (Segmentation:20-25 somites, RNA in situ); 5 more
- klf6a: (Segmentation:14-19 somites, RNA in situ)
- nlgn2b: (Pharyngula:Prim-5, RNA in situ) PMID:20063411
- septin3: (Segmentation:26+ somites, RNA in situ); (Hatching:Long-pec, RNA in situ); 5 more
- bdnf (brain derived neurotrophic factor): (Pharyngula:Prim-25, RNA in situ); (Segmentation:20-25 somites, RNA in situ); 5 more
- stmn4l: (Pharyngula:High-pec, RNA in situ); (Segmentation:20-25 somites, RNA in situ); 5 more
- cyria (CYFIP related Rac1 interactor A): (Pharyngula:Prim-25, RNA in situ); (Segmentation:14-19 somites, RNA in situ); 1 more
- lrfn5a: (Pharyngula:High-pec, RNA in situ); (Pharyngula:Prim-5, RNA in situ); 5 more
- slc12a7b: (Pharyngula:Prim-15, RNA in situ); (Pharyngula:Prim-25, RNA in situ); 5 more
- syn1: (Pharyngula:Prim-5, RNA in situ) PMID:25239370; (Larval:Protruding-mouth, RNA in situ) PMID:25239370
- fabp3: (Hatching:Long-pec, RNA in situ) PMID:17480210

Further genes annotated to more specific terms (240):
abhd3, actr10, adam19b, adcyap1a, adgrg6, agtpbp1, anxa11b, atp1b2b, atp5mc3b, atp6v1ab, barx1, bmper, cacnb2b, cacnb3a, cacnb3b, cacnb4b, cadm1a, cadm2b, calca, camkvb, capn2l, cartl, cckb, cd74a, cdh10a,
cdh4, cdh6, cdkn1ca, cers1, chrna6, cisha, cldn8.1, clic5b, cntn1b, cntnap2a, col14a1a, crestin, dachc, dctn1a, dctn1b, dhrs3a, dmbx1a, dmbx1b, dnm1a, dpysl3, dpysl5b, dre-mir-30c, dusp2, dynll2a, entpd3,
epcam, epha7, erbb3b, esrrb, etv1, evla, exoc1l, eya1, eya2, eya4, farsb, fgf10a, fgf5, fgfr3, flrt1b, fosab, foxi1, foxm1, fras1, fut9b.3, fzd3a, gas6, gfra1a, gfra1b, gfra2a,
gja1b, gng13b, gnrh3, got2b, gpc1b, gper1, gpx4b, gria2a, gria3a, gria4a, gria4b, grm2a, grm7p, grm8b, gsnb, hddc3, hhip, hmx1, hmx3a, hmx4, hoxa4a, hoxb4a, hoxb5b, hoxd4a, hs6st3b,
hspa5, hspb1, htr2cl1, id2a, igf1, im:7142877, im:7151641, inafm2, inhbaa, irx1a, irx1b, irx4a, irx4b, irx5b, isl2a, kcng4a, kcnh1a, kcnh1b, kcnn1b, kif5c, klc4, klf17, krt8, lepr, lgi2a,
lgi2b, lhx4, lingo1b, lrpprc, mafbb, mapk8ip3, maptb, mbpa, mdga1, met, mir34a, mpp7a, msx2b, muc5.7, myo10l1, ndrg4, nefla, neflb, nes, ngfb, nol4lb, nr5a2, nrg1, ntrk2b, olfm1b,
or30bt1, or30bu1, or30bv1, or30by3, or55e1, or90b2, oxr1a, oxr1b, pafah1b1b, palm1b, pappaa, pax2a, pax3a, pax8, pcdh17, pcdh9, pcp4a, pcsk1nl, pgk1, piezo2b, pitpnc1b, pitx3, plcb3, plxnb2a.1, plxnb2b,
pou3f3b, prdx5, prkcaa, prnprs3, prr15la, prune2, ptmaa, ptprdb, ptprfa, ptx3a, rab14, rassf1, ret, rgs7a, rnf41, robo2, rprmb, rprml, rspo2, rxfp2l, ryr2a, s100s, s100t, s1pr3b, sb:cb502,
sb:eu251, scamp5a, scn1ba, scn4bb, scn8aa, scn8ab, sema6bb, septin12, shdb, six1a, six1b, six2a, slc16a10, socs3b, spry1, srrm4, ssbp3a, sv2bb, syn2a, syt9a, tekt2, tgfbr2b, tlx2, tlx3b, tmem178a,
tmsb2, trpa1a, trpv1, ulk2, vgll2a, vwa5a, wu:cegs2576, wu:fc24e06, ywhaba, ywhabl, ywhae1, ywhaqb, ywhaz, zeb2b, zgc:91944
